Organism: Homo sapiens
Source: Harmonizome dataset DisGeNET Gene-Phenotype Associations
Set type: phenotype
Association: gene-phenotype associations curated from genetic association studies
Measurement: genetic association by data aggregation from genome-wide association and other genetic association studies

Genes (62):
- CCL2 (C-C motif chemokine ligand 2)
- FCGR3B (Fc gamma receptor IIIb)
- SMAD7 (SMAD family member 7)
- CDH11 (cadherin 11)
- PPARG (peroxisome proliferator activated receptor gamma)
- SPHK1 (sphingosine kinase 1)
- FH (fumarate hydratase)
- IL17A (interleukin 17A)
- RHOA (ras homolog family member A)
- CLEC4D (C-type lectin domain family 4 member D)
- RUNX2 (RUNX family transcription factor 2)
- IL23A (interleukin 23 subunit alpha)
- RHOD (ras homolog family member D)
- TNF (tumor necrosis factor)
- FCGR3A (Fc gamma receptor IIIa)
- SMN1 (survival of motor neuron 1, telomeric)
- ATG16L1 (autophagy related 16 like 1)
- NOD2 (nucleotide binding oligomerization domain containing 2)
- AHSA1 (activator of HSP90 ATPase activity 1)
- SRF (serum response factor)
- IL33 (interleukin 33)
- INPP5D (inositol polyphosphate-5-phosphatase D)
- IL6 (interleukin 6)
- NFE2L2 (NFE2 like bZIP transcription factor 2)
- IL36R (interleukin 36 receptor)
- TIMP1 (TIMP metallopeptidase inhibitor 1)
- FGF2 (fibroblast growth factor 2)
- MMRN1 (multimerin 1)
- ANK1 (ankyrin 1)
- TGFB1I1 (transforming growth factor beta 1 induced transcript 1)
- MYD88 (MYD88 innate immune signal transduction adaptor)
- COL3A1 (collagen type III alpha 1 chain)
- ACTB (actin beta)
- MMP2 (matrix metallopeptidase 2)
- MAPK1 (mitogen-activated protein kinase 1)
- MMP9 (matrix metallopeptidase 9)
- COMP (cartilage oligomeric matrix protein)
- COL1A2 (collagen type I alpha 2 chain)
- STAT6 (signal transducer and activator of transcription 6)
- NR0B1 (nuclear receptor subfamily 0 group B member 1)
- AIMP2 (aminoacyl tRNA synthetase complex interacting multifunctional protein 2)
- RNF19A (ring finger protein 19A, RBR E3 ubiquitin protein ligase)
- PMP22 (peripheral myelin protein 22)
- CCR2 (C-C motif chemokine receptor 2)
- FPR2 (formyl peptide receptor 2)
- GABPA (GA binding protein transcription factor subunit alpha)
- AHR (aryl hydrocarbon receptor)
- GDE1 (glycerophosphodiester phosphodiesterase 1)
- SMN2 (survival of motor neuron 2, centromeric)
- MPZ (myelin protein zero)
- TNFSF15 (TNF superfamily member 15)
- POLDIP2 (DNA polymerase delta interacting protein 2)
- GRAP2 (GRB2 related adaptor protein 2)
- CCN2 (cellular communication network factor 2)
- CH25H (cholesterol 25-hydroxylase)
- ACAD8 (acyl-CoA dehydrogenase family member 8)
- FOSL2 (FOS like 2, AP-1 transcription factor subunit)
- PTHLH (parathyroid hormone like hormone)
- CRK (CRK proto-oncogene, adaptor protein)
- MAPK14 (mitogen-activated protein kinase 14)
- TGFB1 (transforming growth factor beta 1)
- IL22 (interleukin 22)

Gene list: Intestinal Fibrosis
Link: https://www.disgenet.org/browser/0/1/0/C3544347
